DPRX (divergent-paired related homeobox)
Homo sapiens, ChEA3 tissue library, muscle

Content: genes co-expressed with the factor in samples of this tissue

Co-expressed genes (300):
GBX1, HIGD1B, GPIHBP1, COQ10A, FBP2, ASB12, TAFAZZIN, C6orf136, TMEM143, PPM1J, GOT2, SCN4B, NDUFB10, DYNLL2, MT-ATP8, CA4, MAOB, S100A1, TCF15, ENGASE, TDRD10, CNKSR1, UCKL1, SAMM50, CKMT2,
HSF4, ADSS1, COQ9, DBNDD2, TRIM7, NDUFS3, FKBP3, C1orf162, NDUFS2, DMTN, PLCD4, MDH2, SLC29A2, CLYBL, CD300LG, PHYH, MRPS24, ECH1, ACADM, FAM131B, VPS72, SCN1B, FXYD1, VDAC3, CIMIP2B,
ARHGEF15, NDUFV1, SLC25A11, COQ3, CCDC28B, MPC1, TMOD4, ZNF784, KCNT1, HADH, RNF146, SMDT1, QDPR, CUTC, NDUFA10, HOXC10, NOL3, COX4I2, LSM10, ST6GALNAC2, SNRNP25, UBE2B, LMO1, ARX, TRIM54,
ENDOG, PFKFB1, PLAAT1, SYPL2, SLC6A1, SMCO1, COQ6, MT-ND3, AAMDC, ACADVL, PDE4A, TIMM21, SHISA4, SIRT3, HCCS, ARAF, GPT, RPP25L, HYAL1, SDHB, RP11-178C3.1, CYC1, IMPA2, TUBA8, CYP4F35P,
TECR, USF2, MTATP6P1, ESAM, GOT1, PGAM2, COX5A, LBX1, PTGES3L, MTARC2, CLCN1, NDUFA8, ANK1, TMEM273, CHCHD3, ST3GAL3, LRRC20, KLHL38, MYOZ3, C3orf18, LSMEM1, UQCRFS1, BTNL9, MRPS25, ADCK1,
UBAC1, CRAT, CARNS1, ACAD8, COX7A1, SLC38A3, KCNA7, HOOK2, RSAD1, COX6A2, RILP, TMEM11, HOXC9, FAM220A, CTDNEP1, NIPSNAP3B, RGN, GSTM4, ATPAF1, TRIP10, ADHFE1, FOXO4, SH2D3C, FUNDC2, ACADS,
CS, CIART, GIMAP7, NDUFB4, ATXN7L2, ATP5MC1, TM6SF1, GAMT, MLXIPL, SUCLG1, MACROD1, PAGE4, DNAJB6, SDR39U1, MRPL16, TACO1, DHPS, ECI2, ACO2, DUSP29, PMF1, RTN2, SLC36A2, H1-9P, CHCHD10,
NUDT8, DLD, RP4-635E18.9, UQCRB, RP1-13D10.3, NDUFAF1, MRPS18B, FAHD2A, PANK4, NIPSNAP2, ECSIT, HHATL, GSTK1, AC132008.1, PDK2, DUSP13B, FOXRED1, MRPL38, SBK1, ENSA, SUOX, MECR, MAP6D1, XTBD1, KAT8,
UQCC1, CD1C, MAF1, COPS5, SLC25A12, CCDC69, MRPL2, SIRT4, IDH2, NDUFB8, ALAS1, MFNG, MRPL15, CHCHD4, ZNF76, RPUSD4, IDH3B, DHRS7C, FASTK, IMMT, HADHB, AIMP2, PSMF1, TMEM150A, HDAC11,
POLR3GL, EIF2B5, CATSPER3, RPL3L, EIF3J, LDHD, TRIM50, CACNG1, SUCLA2, FHL3, STAC3, TRPT1, SDHA, AGAP2, UQCRC2, EEF1A2, KANK3, HIBADH, SDHD, PHKG1, OXA1L, NDUFC1, BTBD6, DENND4B, RP11-426L16.10,
BAG1, FHOD1, SNRNP35, LTAP1, SPATA25, PNMT, ACYP2, UBL4A, NDUFB9, MRPS7, IPO13, PEBP4, DDO, PNPLA4, MTFR1L, FAM78B, SLC25A4, PPP1R1A, ASB10, ACHE, NDUFB7, IDI2, NDUFB3, RP11-949J7.8, UBE2D1,
KLKB1, TOMM40L, DHRS11, STK25, RTN4IP1, DNAJB5, LIN7B, SLC37A4, RASD2, ETFA, NMNAT3, TMEM38A, CBX7, DNASE2B, METAP1D, TOB1, NATD1, MT-ND1, CMBL, SDHC, ETFRF1, BHLHE41, GRSF1, CACNB1, GYG1
